positive regulation of retrograde axon cargo transport
Mus musculus, Gene Ontology annotations

Any process that activates or increases the frequency, rate or extent of retrograde axon cargo transport.

Identifier: GO:2001019
Synonyms: positive regulation of retrograde axonal transport
Parent terms: is a positive regulation of intracellular transport; is a regulation of retrograde axon cargo transport
Regulates: positively regulates retrograde axonal transport
Child terms with annotated genes: positive regulation of retrograde dense core granule transport (1)
Aspect: biological process
Evidence codes: IEA electronic annotation; ISO sequence orthology; ISS sequence or structural similarity

Genes annotated directly (3):
- Rufy3 (RUN and FYVE domain containing 3): involved in, ISS; ISO
- Caly (calcyon neuron-specific vesicular protein): involved in, ISO
- Rufy4 (RUN and FYVE domain containing 4): involved in, ISS; IEA; ISO

Further genes annotated to more specific terms (1):
- Mecp2 (methyl CpG binding protein 2)
